Disease: Mullegama-Klein-Martinez syndrome
Species: Mus musculus
Database: Alliance of Genome Resources disease annotations
Description: A syndromic X-linked intellectual disability characterized by global developmental delay with impaired intellectual development and poor speech and commonly associated with ear abnormalities, hearing loss, and dysmorphic facial features that has material basis in heterozygous or hemizygous mutation in the STAG2 gene on chromosome Xq25.
Identifier: DOID:0111845
Synonyms: MKMS; NEDXCF; X-linked neurodevelopmental disorder with craniofacial abnormalities
Parent terms: is a syndromic X-linked intellectual disability; is a X-linked recessive disease; is a Craniofacial Abnormalities
Evidence codes: IEA electronic annotation

Associated genes (1):
- Stag2 (STAG2 cohesin complex component): implicated via orthology, IEA based on STAG2 (Hsa)
